Organism: Homo sapiens
Source: Enrichr library GeDiPNet 2023
Set type: genes associated with a disease
Resource: http://gedipnet.bicnirrh.res.in/

Genes (19):
AMER1, ANKH, CA2, CA3-AS1, CLCN7, CSF1R, DHCR24, FERMT3, GJA1, IKBKG, LRP5, MITF, OSTM1, PLEKHM1, PTDSS1, SNX10, TCIRG1, TNFRSF11A, TNFSF11

Gene list: Osteopetrosis
